Organism: Homo sapiens
Source: Harmonizome dataset Pathway Commons Protein-Protein Interactions
Set type: interacting protein
Association: protein-protein associations from low-throughput or high-throughput protein-protein interaction data
Measurement: association by data aggregation

Genes (71):
- CP (ceruloplasmin)
- APOC2 (apolipoprotein C2)
- HP (haptoglobin)
- DNA2 (DNA replication helicase/nuclease 2)
- PROS1 (protein S)
- CFB (complement factor B)
- COL6A6 (collagen type VI alpha 6 chain)
- DUOX1 (dual oxidase 1)
- C6 (complement C6)
- GC (GC vitamin D binding protein)
- IGHG2 (immunoglobulin heavy constant gamma 2 (G2m marker))
- ITIH2 (inter-alpha-trypsin inhibitor heavy chain 2)
- UBE2L3 (ubiquitin conjugating enzyme E2 L3)
- PON3 (paraoxonase 3)
- FGB (fibrinogen beta chain)
- APCS (amyloid P component, serum)
- C9 (complement C9)
- ORM2 (orosomucoid 2)
- FGG (fibrinogen gamma chain)
- KLC1 (kinesin light chain 1)
- VTN (vitronectin)
- SPTLC2 (serine palmitoyltransferase long chain base subunit 2)
- A1BG (alpha-1-B glycoprotein)
- SAA4 (serum amyloid A4, constitutive)
- APOM (apolipoprotein M)
- APOA4 (apolipoprotein A4)
- C1S (complement C1s)
- C4BPA (complement component 4 binding protein alpha)
- ALB (albumin)
- SERPINA1 (serpin family A member 1)
- AMBP (alpha-1-microglobulin/bikunin precursor)
- CLU (clusterin)
- LBP (lipopolysaccharide binding protein)
- ITIH1 (inter-alpha-trypsin inhibitor heavy chain 1)
- C1R (complement C1r)
- CFH (complement factor H)
- GCC2 (GRIP and coiled-coil domain containing 2)
- TRIM33 (tripartite motif containing 33)
- OPTN (optineurin)
- AHSG (alpha 2-HS glycoprotein)
- CD5L (CD5 molecule like)
- FGA (fibrinogen alpha chain)
- APOE (apolipoprotein E)
- UBC (ubiquitin C)
- SAA2 (serum amyloid A2)
- IGLL5 (immunoglobulin lambda like polypeptide 5)
- SERPIND1 (serpin family D member 1)
- C3 (complement C3)
- APOA1 (apolipoprotein A1)
- EPYC (epiphycan)
- ITIH4 (inter-alpha-trypsin inhibitor heavy chain 4)
- LUM (lumican)
- IGFALS (insulin like growth factor binding protein acid labile subunit)
- A2M (alpha-2-macroglobulin)
- FN1 (fibronectin 1)
- PLG (plasminogen)
- C4A (complement C4A (Chido/Rodgers blood group))
- PON1 (paraoxonase 1)
- KIRREL1 (kirre like nephrin family adhesion molecule 1)
- APOC1 (apolipoprotein C1)
- F2 (coagulation factor II, thrombin)
- HPR (haptoglobin-related protein)
- SHBG (sex hormone binding globulin)
- HRG (histidine rich glycoprotein)
- KNG1 (kininogen 1)
- ASPM (assembly factor for spindle microtubules)
- KIAA0753 (KIAA0753)
- TTR (transthyretin)
- APOC3 (apolipoprotein C3)
- APOA2 (apolipoprotein A2)
- IGLC2 (immunoglobulin lambda constant 2)

Gene set: C4BPB
complement component 4 binding protein, beta. This gene encodes a member of a superfamily of proteins composed predominantly of tandemly arrayed short consensus repeats of approximately 60 amino acids. A single, unique beta-chain encoded by this gene assembles with seven identical alpha-chains into the predominant isoform of C4b-binding protein, a multimeric protein that controls activation of the complement cascade through the classical pathway. C4b-binding protein has a regulatory role in the coagulation system also, mediated through the beta-chain binding of protein S, a vitamin K-dependent protein that serves as a cofactor of activated protein C. The genes encoding both alpha and beta chains are located adjacent to each other on human chromosome 1 in the regulator of complement activation gene cluster. Alternative splicing gives rise to multiple transcript variants. [provided by RefSeq, Jul 2008] (NCBI Entrez Gene Database, 725)
Link: http://www.ncbi.nlm.nih.gov/gene/725
